Organism: Homo sapiens
Source: Gene Ontology annotations
Aspect: biological process
Evidence codes: IEA electronic annotation

Genes annotated directly (1):
- RIPK2 (receptor interacting serine/threonine kinase 2): involved in, IEA

Further genes annotated to more specific terms (32):
AP3B1, CD14, CHUK, ECSIT, IRAK1, IRAK2, IRAK4, IRF3, LY96, MAP3K7, MYD88, NFKBIA, NMI, OAS1, PIK3AP1, PRKCE, RAB11FIP2, RELA, S100A14, SCIMP, TBK1, TICAM1, TICAM2, TIRAP, TLR2,
TLR4, TLR5, TNIP2, TNIP3, TRAF3, TRAF6, TRIL

GO term: cell surface toll-like receptor signaling pathway
The series of molecular signals initiated by a ligand binding to a cell surface pattern recognition receptor (PRR) of the toll-like family.
Identifier: GO:0140895
Synonyms: cell surface TLR signaling pathway
Parent terms: is a cell surface pattern recognition receptor signaling pathway
Child terms with annotated genes: toll-like receptor 2 signaling pathway (5); toll-like receptor 4 signaling pathway (29); toll-like receptor 5 signaling pathway (2)
